# Pancreatic Ductal Adenocarcinoma

Organism: Homo sapiens
Source: DisGeNET, curated associations
Class: Neoplastic Process

Associated genes (11):
- ACACB (acetyl-CoA carboxylase beta): score 0.30; UNIPROT; 0 papers
- ADA (adenosine deaminase): score 0.30; UNIPROT; 0 papers
- ABCD2 (ATP binding cassette subfamily D member 2): score 0.30; UNIPROT; 0 papers
- EPHA3 (EPH receptor A3): score 0.30; UNIPROT; 0 papers
- ADAM11 (ADAM metallopeptidase domain 11): score 0.30; UNIPROT; 0 papers
- ADAM19 (ADAM metallopeptidase domain 19): score 0.30; UNIPROT; 0 papers
- ACOT9 (acyl-CoA thioesterase 9): score 0.30; UNIPROT; 0 papers
- ABCA12 (ATP binding cassette subfamily A member 12): score 0.30; UNIPROT; 0 papers
- ABLIM2 (actin binding LIM protein family member 2): score 0.30; UNIPROT; 0 papers
- SYDE1 (synapse defective Rho GTPase activating protein 1): score 0.30; UNIPROT; 0 papers
- ABCB5 (ATP binding cassette subfamily B member 5): score 0.30; UNIPROT; 0 papers

UMLS: C1335302
